FRS3 (Homo sapiens): relations recorded in MSigDB transcription factor motif sets

FRS3 has its expression controlled by ETS2; GTF2A1; GTF2A2; MAZ; SP1; TCF3.